Organism: Mus musculus
Source: miEAA, NPInter mature

microRNAs (6):
- mmu-miR-138-5p
- mmu-miR-190a-5p
- mmu-miR-190b-5p
- mmu-miR-423-3p
- mmu-miR-489-3p
- mmu-miR-6921-5p

microRNA set: NONMMUG025953
